DrugBank Drug Targets
Organism: Homo sapiens
Source: Harmonizome
Sets of proteins targeted by drugs by manual literature curation

CCNA2 (3-({2-[(4-{[6-(CYCLOHEXYLMETHOXY)-9H-PURIN-2-YL]AMINO}PHENYL)SULFONYL]ETHYL}AMINO)PROPAN-1-OL)
MAPK14 (N-cyclopropyl-3-{[1-(2,4-difluorophenyl)-7-methyl-6-oxo-6,7-dihydro-1H-pyrazolo[3,4-b]pyridin-4-yl]amino}-4-methylbenzamide; A member of the class of benzamides obtained by formal condensation of the carboxy group of 3-{[1-(2,4-difluorophenyl)-7-methyl-6-oxo-6,7-dihydropyrazolo[3,4-b]pyridin-4-yl]amino}-4-methylbenzoic acid with the amino group of cyclopropylamine. (Chemical Entities of Biological Interest Ontology, CHEBI_82714))
CTSB (3-Amino-4-Oxybenzyl-2-Butanone)
FGF1 (5-AMINO-NAPHTALENE-2-MONOSULFONATE)
CYTH3 (Inositol-(1,3,4,5,6)-Pentakisphosphate)
FOLH1 (N-({(1R)-1-carboxy-2-[(4-fluorobenzyl)sulfanyl]ethyl}carbamoyl)-L-glutamic acid)
MAPK14 (N-cyclopropyl-2',6-dimethyl-4'-(5-methyl-1,3,4-oxadiazol-2-yl)biphenyl-3-carboxamide)
MBL2 (Alpha-Methyl-N-Acetyl-D-Glucosamine)
GSTM1, GSTM2 (Glutathione S-(2,4 Dinitrobenzene))
GATM (Gamma(Amino)-Butyric Acid; A gamma-amino acid that is butanoic acid with the amino substituent located at C-4. (Chemical Entities of Biological Interest Ontology, CHEBI_16865))
AKT1, GSK3B (N-[2-(5-methyl-4H-1,2,4-triazol-3-yl)phenyl]-7H-pyrrolo[2,3-d]pyrimidin-4-amine)
AKR1C3 (3-CARBOXAMIDO-1,3,5(10)-ESTRATRIEN-17(R)-SPIRO-2'(5',5'-DIMETHYL-6'OXO)TETRAHYDROPYRAN)
NAMPT (N-[4-(1-BENZOYLPIPERIDIN-4-YL)BUTYL]-3-PYRIDIN-3-YLPROPANAMIDE; A N-acylpiperidine that has formula C24H31N3O2. (Chemical Entities of Biological Interest Ontology, CHEBI_41973))
HBA1, HBB (2-[4-({[(3,5-DICHLOROPHENYL)AMINO]CARBONYL}AMINO)PHENOXY]-2-METHYLPROPANOIC ACID)
IGF1R (3-[5-(1H-IMIDAZOL-1-YL)-7-METHYL-1H-BENZIMIDAZOL-2-YL]-4-[(PYRIDIN-2-YLMETHYL)AMINO]PYRIDIN-2(1H)-ONE)
PNMT (TRANS-(1S,2S)-2-AMINO-1,2,3,4-TETRAHYDRONAPHTHALEN-1-OL)
ESR2 ((9aS)-4-bromo-9a-butyl-7-hydroxy-1,2,9,9a-tetrahydro-3H-fluoren-3-one)
PYGL (4-[3-(2-Chloro-4,5-difluoro-benzoyl)ureido]-3-trifluoromethoxybenzoic acid)
LCK (N-(2,6-dimethylphenyl)-5-phenylimidazo[1,5-a]pyrazin-8-amine)
MAPK14 (4-PHENOXY-N-(PYRIDIN-2-YLMETHYL)BENZAMIDE)
MAPK14 (4-(Fluorophenyl)-1-Cyclopropylmethyl-5-(2-Amino-4-Pyrimidinyl)Imidazole)
EGLN1 (N-[(4-HYDROXY-8-IODOISOQUINOLIN-3-YL)CARBONYL]GLYCINE)
PNMT (1,2,3,4-Tetrahydro-Isoquinoline-7-Sulfonic Acid Amide)
PKIA, PRKACA (1-[4-(4-chlorophenyl)-1-(7H-pyrrolo[2,3-d]pyrimidin-4-yl)piperidin-4-yl]methanamine)
GALE (Tetramethylammonium Ion)
MMP3 ([4-(4-PHENYL-PIPERIDIN-1-YL)-BENZENESULFONYLAMINO]-ACETIC ACID; A piperidine that has formula C19H22N2O4S. (Chemical Entities of Biological Interest Ontology, CHEBI_43374))
MAPK14 (3-(1-NAPHTHYLMETHOXY)PYRIDIN-2-AMINE)
CCNA2 (4-{[4-AMINO-6-(CYCLOHEXYLMETHOXY)-5-NITROSOPYRIMIDIN-2-YL]AMINO}BENZAMIDE; A nitrosopyrimidine that has formula C18H22N6O3. (Chemical Entities of Biological Interest Ontology, CHEBI_45702))
EPHA7 (5-[(2-methyl-5-{[3-(trifluoromethyl)phenyl]carbamoyl}phenyl)amino]pyridine-3-carboxamide)
ALDOA, ALDOB (1,6-Fructose Diphosphate (Linear Form))
